# protein K48-linked deubiquitination (GO:0071108)

Organism: Homo sapiens
Source: miEAA, GO Annotations indirect mature

microRNAs (757):
hsa-miR-302c-5p, hsa-miR-329-3p, hsa-miR-6826-3p, hsa-miR-4438, hsa-miR-6501-3p, hsa-miR-6887-5p, hsa-miR-6787-5p, hsa-miR-6499-3p, hsa-miR-520g-5p, hsa-miR-6828-5p, hsa-miR-215-3p, hsa-miR-6126, hsa-miR-4478, hsa-miR-8063, hsa-miR-4639-5p, hsa-miR-4684-5p, hsa-miR-619-5p, hsa-miR-183-5p, hsa-miR-4760-3p, hsa-miR-575, hsa-miR-550a-5p, hsa-miR-4642, hsa-miR-6851-3p, hsa-miR-520g-3p, hsa-miR-629-3p,
hsa-miR-885-3p, hsa-miR-500a-5p, hsa-miR-518e-5p, hsa-miR-1199-5p, hsa-miR-4313, hsa-miR-301a-3p, hsa-miR-548az-5p, hsa-miR-6833-3p, hsa-miR-34a-5p, hsa-miR-15a-3p, hsa-miR-128-1-5p, hsa-miR-5100, hsa-miR-513b-3p, hsa-miR-511-3p, hsa-miR-223-5p, hsa-miR-200a-3p, hsa-miR-6507-3p, hsa-miR-605-3p, hsa-miR-4650-3p, hsa-miR-6838-3p, hsa-miR-513a-5p, hsa-miR-3622a-3p, hsa-miR-573, hsa-miR-4796-3p, hsa-miR-3190-3p,
hsa-miR-25-3p, hsa-miR-1304-3p, hsa-miR-3692-5p, hsa-miR-6798-5p, hsa-miR-373-5p, hsa-miR-92b-3p, hsa-miR-3126-3p, hsa-miR-548aq-3p, hsa-miR-154-5p, hsa-miR-3941, hsa-miR-26a-5p, hsa-miR-548a-5p, hsa-miR-320a-3p, hsa-miR-548f-5p, hsa-miR-95-5p, hsa-miR-4510, hsa-miR-526a-5p, hsa-miR-588, hsa-miR-6867-5p, hsa-miR-155-3p, hsa-miR-664a-5p, hsa-miR-4252, hsa-miR-6778-3p, hsa-miR-548aw, hsa-miR-7-5p,
hsa-miR-548av-3p, hsa-miR-148a-3p, hsa-miR-548ae-3p, hsa-miR-6756-5p, hsa-miR-3616-5p, hsa-miR-219b-3p, hsa-miR-411-3p, hsa-miR-5682, hsa-miR-7161-3p, hsa-miR-608, hsa-miR-32-5p, hsa-miR-6132, hsa-miR-3606-5p, hsa-miR-658, hsa-miR-548au-5p, hsa-miR-744-5p, hsa-miR-1207-3p, hsa-miR-4311, hsa-miR-26b-5p, hsa-miR-664b-5p, hsa-miR-708-3p, hsa-miR-3944-5p, hsa-miR-500a-3p, hsa-miR-6752-5p, hsa-miR-93-3p,
hsa-miR-550b-2-5p, hsa-miR-15b-5p, hsa-miR-6836-5p, hsa-miR-1277-5p, hsa-miR-363-3p, hsa-miR-5703, hsa-miR-214-5p, hsa-miR-3190-5p, hsa-miR-185-3p, hsa-miR-6760-5p, hsa-miR-6890-5p, hsa-miR-670-5p, hsa-miR-7974, hsa-miR-4425, hsa-miR-4263, hsa-miR-3160-3p, hsa-miR-3916, hsa-miR-520h, hsa-miR-5002-3p, hsa-miR-510-3p, hsa-miR-548bb-5p, hsa-miR-128-3p, hsa-miR-1323, hsa-miR-5694, hsa-miR-4793-3p,
hsa-miR-6851-5p, hsa-miR-4692, hsa-miR-4663, hsa-miR-513b-5p, hsa-miR-4768-5p, hsa-miR-576-5p, hsa-miR-518d-5p, hsa-miR-6770-5p, hsa-miR-3691-3p, hsa-miR-5582-3p, hsa-miR-6512-3p, hsa-miR-1299, hsa-miR-3120-3p, hsa-miR-320b, hsa-miR-520c-5p, hsa-miR-559, hsa-miR-6766-5p, hsa-miR-548l, hsa-miR-616-3p, hsa-miR-29c-3p, hsa-miR-4786-5p, hsa-miR-302b-3p, hsa-miR-4756-5p, hsa-miR-4781-3p, hsa-miR-5698,
hsa-miR-383-5p, hsa-miR-3202, hsa-miR-4319, hsa-miR-6754-3p, hsa-let-7f-5p, hsa-miR-1827, hsa-miR-4670-3p, hsa-miR-6843-3p, hsa-miR-4455, hsa-miR-5580-5p, hsa-miR-6513-5p, hsa-miR-7854-3p, hsa-miR-466, hsa-miR-24-3p, hsa-miR-6873-5p, hsa-miR-335-5p, hsa-miR-32-3p, hsa-miR-4772-3p, hsa-miR-23a-3p, hsa-miR-302d-5p, hsa-miR-642a-3p, hsa-miR-377-5p, hsa-miR-412-3p, hsa-miR-328-3p, hsa-miR-642b-3p,
hsa-miR-3675-5p, hsa-miR-7846-3p, hsa-miR-1976, hsa-miR-586, hsa-miR-449c-3p, hsa-miR-4731-3p, hsa-miR-6732-5p, hsa-miR-6127, hsa-miR-4443, hsa-miR-6129, hsa-miR-4735-5p, hsa-miR-215-5p, hsa-miR-520f-3p, hsa-miR-3675-3p, hsa-miR-181a-5p, hsa-miR-6839-5p, hsa-miR-7847-3p, hsa-miR-107, hsa-miR-548d-5p, hsa-miR-6751-3p, hsa-miR-6720-5p, hsa-miR-30d-5p, hsa-miR-6891-3p, hsa-miR-6856-3p, hsa-miR-302c-3p,
hsa-miR-548x-5p, hsa-miR-30c-1-3p, hsa-miR-6832-3p, hsa-miR-4433b-3p, hsa-miR-4778-3p, hsa-miR-4458, hsa-miR-3943, hsa-miR-4524a-3p, hsa-miR-548b-5p, hsa-miR-483-5p, hsa-miR-6780b-5p, hsa-miR-7110-5p, hsa-miR-7160-5p, hsa-miR-548k, hsa-let-7e-5p, hsa-miR-4777-5p, hsa-miR-149-3p, hsa-miR-4765, hsa-miR-212-3p, hsa-miR-4733-5p, hsa-miR-3136-5p, hsa-miR-3913-5p, hsa-miR-7-2-3p, hsa-miR-144-3p, hsa-miR-3681-3p,
hsa-miR-2115-3p, hsa-miR-1468-3p, hsa-miR-298, hsa-miR-4504, hsa-miR-654-5p, hsa-miR-548w, hsa-miR-320c, hsa-miR-140-5p, hsa-miR-4514, hsa-miR-4760-5p, hsa-miR-7977, hsa-miR-4789-5p, hsa-miR-4501, hsa-miR-4803, hsa-miR-6859-5p, hsa-miR-4729, hsa-miR-3919, hsa-miR-4731-5p, hsa-miR-603, hsa-miR-766-3p, hsa-miR-548ar-5p, hsa-miR-1271-5p, hsa-miR-96-5p, hsa-miR-548ap-5p, hsa-miR-6130,
hsa-miR-6831-5p, hsa-miR-3125, hsa-miR-4775, hsa-miR-379-3p, hsa-miR-3174, hsa-miR-125a-5p, hsa-miR-3622b-3p, hsa-miR-4436b-5p, hsa-miR-1910-3p, hsa-miR-6769a-3p, hsa-miR-4460, hsa-miR-548j-5p, hsa-miR-4659b-3p, hsa-miR-4280, hsa-miR-548aj-5p, hsa-miR-3928-5p, hsa-miR-373-3p, hsa-miR-1294, hsa-miR-6882-5p, hsa-miR-6131, hsa-miR-181b-2-3p, hsa-miR-6837-3p, hsa-miR-767-5p, hsa-miR-195-5p, hsa-miR-6795-5p,
hsa-miR-3927-3p, hsa-miR-1285-3p, hsa-miR-4749-3p, hsa-miR-4711-3p, hsa-miR-3154, hsa-miR-153-5p, hsa-miR-4435, hsa-miR-4633-3p, hsa-miR-4680-3p, hsa-miR-30b-5p, hsa-miR-650, hsa-miR-550a-3-5p, hsa-miR-31-5p, hsa-miR-8086, hsa-miR-4659a-3p, hsa-miR-520b-3p, hsa-miR-655-3p, hsa-miR-2278, hsa-miR-141-5p, hsa-miR-16-1-3p, hsa-miR-6134, hsa-miR-5089-5p, hsa-miR-4489, hsa-miR-6842-5p, hsa-miR-3180-3p,
hsa-miR-877-3p, hsa-miR-4255, hsa-miR-4772-5p, hsa-miR-3179, hsa-miR-523-5p, hsa-miR-520a-3p, hsa-miR-6072, hsa-miR-30e-5p, hsa-miR-3606-3p, hsa-miR-875-3p, hsa-miR-125b-5p, hsa-miR-4749-5p, hsa-miR-4722-3p, hsa-miR-1264, hsa-miR-9-3p, hsa-miR-6768-5p, hsa-miR-4728-5p, hsa-miR-4755-3p, hsa-miR-4475, hsa-miR-675-5p, hsa-miR-148b-3p, hsa-miR-10a-5p, hsa-miR-450a-1-3p, hsa-miR-4651, hsa-miR-6073,
hsa-miR-921, hsa-miR-3118, hsa-miR-27a-3p, hsa-miR-548x-3p, hsa-miR-4706, hsa-miR-6807-5p, hsa-miR-4727-3p, hsa-miR-372-5p, hsa-miR-134-5p, hsa-miR-8066, hsa-miR-6864-3p, hsa-miR-7106-5p, hsa-miR-30a-5p, hsa-miR-3978, hsa-miR-612, hsa-miR-548j-3p, hsa-miR-3663-5p, hsa-let-7g-5p, hsa-miR-943, hsa-miR-4799-5p, hsa-miR-3714, hsa-miR-429, hsa-miR-6782-5p, hsa-miR-219a-1-3p, hsa-miR-6875-3p,
hsa-miR-6871-3p, hsa-miR-4666a-5p, hsa-miR-3679-3p, hsa-miR-6514-3p, hsa-miR-5589-5p, hsa-miR-297, hsa-miR-155-5p, hsa-miR-587, hsa-miR-548as-5p, hsa-miR-484, hsa-miR-361-5p, hsa-miR-4667-3p, hsa-miR-6811-3p, hsa-miR-6847-3p, hsa-miR-106a-5p, hsa-miR-324-5p, hsa-miR-3147, hsa-miR-19b-3p, hsa-miR-4732-3p, hsa-miR-301b-3p, hsa-miR-4728-3p, hsa-miR-6866-5p, hsa-miR-1276, hsa-miR-8485, hsa-miR-6771-3p,
hsa-miR-8061, hsa-miR-513a-3p, hsa-miR-6795-3p, hsa-miR-320d, hsa-miR-3187-5p, hsa-miR-6823-5p, hsa-miR-519b-5p, hsa-miR-520d-3p, hsa-miR-375-3p, hsa-miR-197-3p, hsa-miR-4802-3p, hsa-miR-3672, hsa-miR-4537, hsa-miR-4312, hsa-miR-4701-5p, hsa-miR-3160-5p, hsa-miR-4682, hsa-miR-409-3p, hsa-miR-6870-5p, hsa-miR-638, hsa-miR-130a-3p, hsa-miR-362-3p, hsa-miR-377-3p, hsa-miR-1197, hsa-miR-371b-5p,
hsa-miR-5708, hsa-miR-6509-3p, hsa-miR-486-3p, hsa-miR-5700, hsa-miR-3662, hsa-miR-548ay-5p, hsa-miR-1193, hsa-miR-6874-5p, hsa-miR-5093, hsa-miR-3186-5p, hsa-miR-670-3p, hsa-miR-193b-3p, hsa-miR-520d-5p, hsa-miR-548y, hsa-miR-4524b-3p, hsa-miR-4714-3p, hsa-miR-548i, hsa-miR-196b-5p, hsa-miR-6507-5p, hsa-miR-6721-5p, hsa-miR-6845-5p, hsa-miR-128-2-5p, hsa-miR-142-3p, hsa-miR-8062, hsa-miR-4424,
hsa-miR-5580-3p, hsa-miR-106b-5p, hsa-miR-23b-3p, hsa-miR-769-3p, hsa-miR-216a-3p, hsa-miR-4433a-3p, hsa-miR-4746-3p, hsa-miR-3116, hsa-miR-1910-5p, hsa-miR-616-5p, hsa-miR-6855-5p, hsa-miR-190a-3p, hsa-miR-548o-3p, hsa-miR-661, hsa-let-7i-5p, hsa-miR-3163, hsa-miR-6128, hsa-miR-6818-5p, hsa-miR-16-5p, hsa-miR-3612, hsa-miR-130b-3p, hsa-miR-6516-3p, hsa-miR-193b-5p, hsa-miR-4773, hsa-miR-6768-3p,
hsa-miR-6504-3p, hsa-miR-5692b, hsa-miR-525-5p, hsa-miR-4700-3p, hsa-miR-6728-5p, hsa-miR-877-5p, hsa-miR-3925-5p, hsa-miR-4271, hsa-miR-548c-5p, hsa-miR-1297, hsa-miR-3614-3p, hsa-miR-1283, hsa-miR-6883-5p, hsa-miR-6133, hsa-miR-6086, hsa-miR-4650-5p, hsa-miR-6878-5p, hsa-miR-498-5p, hsa-miR-2681-5p, hsa-miR-8060, hsa-miR-378j, hsa-miR-4674, hsa-miR-5003-3p, hsa-miR-6788-5p, hsa-miR-6848-3p,
hsa-miR-548av-5p, hsa-miR-522-5p, hsa-miR-1303, hsa-miR-6860, hsa-miR-130b-5p, hsa-miR-4763-5p, hsa-miR-455-3p, hsa-miR-513c-3p, hsa-miR-4528, hsa-miR-369-3p, hsa-miR-6885-3p, hsa-miR-1236-5p, hsa-miR-548g-5p, hsa-miR-3164, hsa-miR-454-5p, hsa-miR-6776-5p, hsa-miR-103a-3p, hsa-miR-3929, hsa-miR-339-5p, hsa-miR-19a-3p, hsa-miR-4768-3p, hsa-miR-125b-2-3p, hsa-miR-6759-3p, hsa-miR-6805-5p, hsa-miR-4442,
hsa-miR-6733-3p, hsa-miR-8069, hsa-miR-494-3p, hsa-miR-520a-5p, hsa-miR-4723-5p, hsa-miR-218-2-3p, hsa-miR-8080, hsa-miR-4516, hsa-miR-19a-5p, hsa-miR-6806-3p, hsa-miR-4434, hsa-miR-335-3p, hsa-miR-4420, hsa-miR-194-5p, hsa-miR-30c-5p, hsa-miR-6727-3p, hsa-miR-1255b-2-3p, hsa-miR-4279, hsa-miR-6880-5p, hsa-miR-548ab, hsa-miR-29b-3p, hsa-miR-6722-3p, hsa-miR-4283, hsa-let-7b-5p, hsa-miR-3156-5p,
hsa-miR-3680-5p, hsa-miR-5692c, hsa-miR-152-3p, hsa-miR-302d-3p, hsa-miR-663a, hsa-miR-4295, hsa-miR-124-3p, hsa-miR-7162-3p, hsa-miR-1256, hsa-miR-4439, hsa-miR-7157-5p, hsa-miR-4709-3p, hsa-miR-3180, hsa-miR-93-5p, hsa-miR-548ak, hsa-miR-518f-5p, hsa-miR-1180-3p, hsa-miR-3180-5p, hsa-let-7c-5p, hsa-miR-7-1-3p, hsa-miR-519d-3p, hsa-miR-6718-5p, hsa-miR-548ad-5p, hsa-miR-6804-5p, hsa-miR-548ah-3p,
hsa-miR-18a-5p, hsa-miR-1288-5p, hsa-miR-3689d, hsa-miR-4698, hsa-miR-7151-3p, hsa-miR-548t-5p, hsa-miR-769-5p, hsa-miR-4753-3p, hsa-miR-1247-3p, hsa-miR-6762-5p, hsa-miR-17-5p, hsa-miR-15a-5p, hsa-miR-4712-3p, hsa-miR-101-3p, hsa-miR-1260b, hsa-miR-4310, hsa-miR-410-3p, hsa-miR-3646, hsa-miR-1292-3p, hsa-miR-302b-5p, hsa-miR-548n, hsa-miR-5011-5p, hsa-miR-551b-5p, hsa-miR-542-3p, hsa-miR-548ae-5p,
hsa-miR-4789-3p, hsa-miR-33a-3p, hsa-miR-3973, hsa-miR-2392, hsa-miR-548am-5p, hsa-miR-374a-5p, hsa-miR-8073, hsa-miR-4264, hsa-miR-1250-3p, hsa-miR-6887-3p, hsa-miR-4500, hsa-miR-374b-5p, hsa-miR-411-5p, hsa-miR-4465, hsa-miR-4272, hsa-miR-141-3p, hsa-miR-29a-3p, hsa-miR-526b-3p, hsa-miR-1273h-3p, hsa-miR-98-5p, hsa-miR-1909-3p, hsa-miR-7850-5p, hsa-miR-541-3p, hsa-miR-4437, hsa-miR-1238-3p,
hsa-miR-6765-3p, hsa-miR-4318, hsa-miR-182-5p, hsa-let-7a-5p, hsa-miR-3196, hsa-miR-3678-3p, hsa-miR-6513-3p, hsa-miR-221-3p, hsa-miR-3119, hsa-miR-4635, hsa-miR-4540, hsa-miR-1298-3p, hsa-miR-485-5p, hsa-miR-766-5p, hsa-miR-4676-5p, hsa-miR-4643, hsa-miR-4693-3p, hsa-miR-6500-5p, hsa-miR-508-5p, hsa-miR-6741-5p, hsa-miR-5002-5p, hsa-miR-3185, hsa-miR-6785-5p, hsa-miR-28-5p, hsa-miR-4801,
hsa-miR-4725-3p, hsa-miR-505-3p, hsa-miR-18a-3p, hsa-miR-3926, hsa-miR-302a-3p, hsa-miR-3942-3p, hsa-miR-3145-3p, hsa-miR-4671-3p, hsa-miR-1908-5p, hsa-miR-218-5p, hsa-miR-1321, hsa-miR-6747-3p, hsa-miR-23c, hsa-miR-491-3p, hsa-miR-200c-5p, hsa-miR-374c-5p, hsa-miR-20b-5p, hsa-miR-8077, hsa-miR-4533, hsa-miR-181b-3p, hsa-miR-1271-3p, hsa-miR-6820-3p, hsa-miR-4753-5p, hsa-miR-4493, hsa-miR-4284,
hsa-miR-192-5p, hsa-miR-4466, hsa-miR-5692a, hsa-miR-4429, hsa-miR-1-3p, hsa-miR-3688-3p, hsa-miR-200b-3p, hsa-miR-524-5p, hsa-miR-21-5p, hsa-miR-548s, hsa-miR-367-3p, hsa-miR-371a-5p, hsa-miR-939-3p, hsa-miR-676-5p, hsa-miR-4316, hsa-miR-570-3p, hsa-let-7d-5p, hsa-miR-221-5p, hsa-miR-202-3p, hsa-miR-548am-3p, hsa-miR-6849-3p, hsa-miR-6892-5p, hsa-miR-6825-5p, hsa-miR-20a-3p, hsa-miR-5706,
hsa-miR-383-3p, hsa-miR-191-5p, hsa-miR-4457, hsa-miR-4764-5p, hsa-miR-3974, hsa-miR-216a-5p, hsa-miR-887-5p, hsa-miR-519a-5p, hsa-miR-548h-5p, hsa-miR-624-3p, hsa-miR-1227-5p, hsa-miR-6832-5p, hsa-miR-2861, hsa-miR-1237-3p, hsa-miR-4260, hsa-miR-4739, hsa-miR-6079, hsa-miR-6816-5p, hsa-miR-4740-3p, hsa-miR-196a-5p, hsa-miR-20a-5p, hsa-miR-3187-3p, hsa-miR-219a-2-3p, hsa-miR-8054, hsa-miR-130a-5p,
hsa-miR-6858-3p, hsa-miR-6809-3p, hsa-miR-6799-5p, hsa-miR-200c-3p, hsa-miR-4487, hsa-miR-372-3p, hsa-miR-4782-5p, hsa-miR-203b-5p, hsa-miR-6511a-5p, hsa-miR-3619-3p, hsa-miR-30c-2-3p, hsa-miR-4699-5p, hsa-miR-3658, hsa-miR-548aj-3p, hsa-miR-548aq-5p, hsa-miR-520e-3p, hsa-miR-378g, hsa-miR-519c-5p, hsa-miR-5571-5p, hsa-miR-122b-5p, hsa-miR-4794, hsa-miR-5687, hsa-miR-5189-5p, hsa-miR-6516-5p, hsa-miR-132-3p,
hsa-miR-583, hsa-miR-550a-3p, hsa-miR-520c-3p, hsa-miR-382-5p, hsa-miR-1229-3p, hsa-miR-606, hsa-miR-92a-3p, hsa-miR-4716-5p, hsa-miR-548o-5p, hsa-miR-891a-5p, hsa-miR-127-5p, hsa-miR-580-5p, hsa-miR-7703, hsa-miR-6077, hsa-miR-143-5p, hsa-miR-27b-3p, hsa-miR-450b-3p, hsa-miR-302e, hsa-miR-454-3p, hsa-miR-643, hsa-miR-888-5p, hsa-miR-7111-5p, hsa-miR-3666, hsa-miR-516b-5p, hsa-miR-3122,
hsa-miR-6894-3p, hsa-miR-3123, hsa-miR-3170, hsa-miR-552-5p, hsa-miR-4282, hsa-miR-181a-2-3p, hsa-miR-567
